# ELK1 (ETS transcription factor ELK1) (part 1 of 2)

Organism: Homo sapiens
Source: GTRD 20.06
Method: at least one ChIP-seq meta-cluster of the factor in the promoter, -1000 to +100 bp from the transcription start site

Bound genes (5523):
WDR53, EIPR1, HNRNPUL2, POMT2, MAP4K3-DT, C14orf119, POLRMT, FBXL17, CDC37L1-DT, MT-TC, SENP2, TRIM41, ZNF223, ENSG00000279140, CD46, SRP19, EAPP, MTIF2, SLC26A11, ENSG00000212127, WIPI2, SLC35F6, ENSG00000272617, FBXO22, SETD4,
PIGO-AS1, C6orf62, IPO4, NDFIP2-AS1, LSM5, ZNF121, ENSG00000267278, DPCD, WASHC4, GINS1, ENSG00000261459, ASCC2, GPATCH2, ERLIN2, KIF23-AS1, ANKRD20A5P, CFAP210, SECISBP2L, NGLY1, POMP, PMM1, MTMR4, MCM6, CDKN2AIP, GTF3C6,
BTF3, SLC4A2, ENSG00000260285, RPL4, PDAP1, ZNF19, STX10, UBE2E3, ENSG00000239969, AFTPH, ENSG00000267120, TMUB2, KIF4A, ENSG00000260778, C11orf58, NCAPG, AGO1, HACE1, MIER1, MBD1, VPS18, NSUN6, ENSG00000263212, ENSG00000228323, ANKRD11-DT,
TMEM161B-DT, CCNI, C2orf76, TRMT112, RPL36A, THAP6, USPL1, AP1AR, YWHAE, NOM1, PPRC1, ZKSCAN1, SPATA2, ZC3H10, PSMB7, EFCAB7, NEK8, DAB1, PSMA7, CMIP, AC092944.1, ZNF333, AC092916.1, ENSG00000223475, PAK1IP1,
IGF2R, MIR4453HG, USF2, CAPZA2, C6orf52, RPL7A, C3orf86P, ENSG00000214900, FEM1B, KCTD10, SS18L1, BSCL2, GMPS, ZNF34, GTPBP2, WDR11-DT, GABPA, NDC1, ERCC6L2-AS1, LPCAT4, ZNF460, ZNF461, CLPX, CRCP, FBXW9,
ENSG00000213160, ENSG00000242337, ATP13A3, FAF1, ATXN2, FAM219A, TRIM44, JUNB, CFAP20, CEP120, PMS2CL, DCTN2, LINC01012, ECH1, CDC16, USP22, ENSG00000266959, CREM, DNAAF4-CCPG1, LINC01547, RPL37, NRSN2, SNHG29, VOPP1, ATP1A1-AS1,
TRIP4, DCTN5, VPS51, Z93241.1, ZNF174, BATF2, RTKN2, RNU7-27P, GDPGP1, PTK2B, SEC16A, KLHL18, ODAD3, PRKRIP1, HOOK2, PGM3, HSPE1-MOB4, CEP89, HARS2, TRIB3, ZNF653, TDRD7, TAF1A-AS1, EPC1, ZFP3,
ENSG00000260537, THADA, POLD3, AL590787.1, ZFAND2A-DT, APMAP, LINC00958, AHCYL2, PARL, AC018653.1, CSNK1G1, COX6B1, ACBD3, AC009133.4, TXNL1, MTCO3P12, ENSG00000258790, SRP14, DBI, ENSG00000279988, HCG20, PPIG, CTDNEP1, CFAP263, PSMG3,
ALG10B, VPS33A, YWHAB, CASP9, PPP4R3B, H2BC18, KIFBP, WDR41, OXA1L-DT, EFNA3, CAPS2, RAD54B, SP2, ANKRD54, RTEL1-TNFRSF6B, CYREN, USP38, CAPN8, FIS1, TTC16, GLIS2, ALG13, AC008897.2, FNBP4, C19orf12,
ADPGK, C11orf21, FUNDC2, AD000671.3, CLDND2, RRS1-DT, TMX2-CTNND1, AC012506.2, ZNF250, ZNF232-AS1, ATG13, MAPKAP1, SLC25A14, WRAP53, POLR3D, ENSG00000214439, SEC31A, AF111167.1, AIP, NT5DC3, AC008735.2, CDKL3, RBM47, FGD5P1, SCAND3,
HMX3, SSBP2, MFSD11, ZGRF1, CFAP298, APOM, PRMT7, RPSAP31, DDX50, TXNDC17, PEAK1, CA8, GRK6, ZNF511, EIF2A, KMO, DMAP1, CDK7, SERBP1, SAMD8, OAZ1, BKGD, MOGS, ZCCHC7, CUL2,
TNRC6A, AC135178.4, EEF1B2, SHQ1, ENSG00000274322, CDCA5, ZNF747, ADPRHL1, PTPN23, RSPH1, EML4, NUP50, METTL2A, LOC93429, RAB11B, SELENOS, TUFT1, ENSG00000262728, EIF3K, EIF2S1, TNFRSF12A, ADGRB3, ZNF593, RGP1, ENSG00000272104,
ENSG00000196295, ATP5MG, AC022201.2, PPP1CA, MTND5P11, ENSG00000255292, MTMR9, NUMA1, LRIF1, SRCAP-AS1, ENSG00000111850, PICALM, TUFM, TRAF7, FAM86HP, RNF213-AS1, ENSG00000255432, LINC00933, AP1M1, ZNF143, TLE4, LOC127814295, S100A2, TMPOP2, TM2D3,
MT-ND1, SF3B2, C6orf120, USP48, DOLPP1, C18orf32, AVEN, DGUOK, RFWD3, ZNF84, MED22, MGRN1, ENSG00000140650, ECI1, PSMD2, LIX1L-AS1, KBTBD4, ELP1, GPR155, FAM91A1, ZNF774, TEX10, ORC1, ARPC5, BYSL,
THUMPD3, DBNL, THEM4, DNAJC25, SOWAHC, AP3B2, POLE, ARFIP2, IRF9, THG1L, COPS9, ENSG00000272162, ZNF425, GBA1, KNOP1, ENSG00000269026, STK38L, ATPAF2, ST20-MTHFS, AP4E1, SUPT6H, RPN2, SNORD13, TMEM145, DLL1,
ZBTB4, RNGTT, RFC5, LOC105379327, ZNF654, RNU6-25P, GBA2, WDR93, GLB1L, SGSM2, CD2BP2, M6PR, DXO, COPS7A, EIF2B1, ANKRD13D, EDRF1-DT, AURKAIP1, SPATA17, PTGES3L-AARSD1, IBA57, AC016027.1, LRRC41, CHIC2, LOC124902769,
EIF1, WAS, SCAT1, TIGD1, SIGIRR, IFI27L1, EIF3H, ZNF302, ZNF18, SLU7, RBBP4, BMS1P4-AGAP5, SELENOOLP, SEC61G-DT, ENSG00000258311, ANKS6, CAPN2, GOLGB1, PCSK7, UBE2E1, CIAO1, UVSSA, C1orf216, SLC36A1, PIGC,
MIR153-1, CLP1, POLR2C, UBA2, ODAD4, G3BP2, LONP1, FAF2, LYSMD1, LOC102723831, ALKBH1, ENSG00000270673, KDM1B, TERC, ZNF670-ZNF695, ENSG00000254860, POLA1, ZNF529, ING5, UBR3, HMG20A, SURF4, EPIC1, U2SURP-AS1, DUSP6,
GLTP, NUP35, ENSG00000262302, GNB5, ENSG00000237352, GPATCH8, PNKD, OXLD1, UBE2V2, SMUG1, ASF1B, MRPL27, MORF4L1, MTPN, OMA1, MAGEF1, LINC00473, SNX9, WDR1, MIR4519, AKIRIN2, CFAP298-TCP10L, ZFP36L1, R3HCC1L, LRRC28,
SNX19, PGAM5, SNIP1, ZNF416, SRD5A3-AS1, ZNF57, FERMT3, BTAF1, CCT3, SNHG10, AL596094.1, SRA1, ENSG00000215447, ABHD16A, KRIT1, USP31, GTF3C1, USP19, ZNF337, ERGIC3, RAB30, IFT81, CFAP97, KAZALD1-DT, METTL18,
Z99774.1, MIR4754, EBNA1BP2, ZSCAN20, SERP1, AC068831.6, GNA13, ELMOD2, DUSP5, LDLR, OFD1, APBB1, PPP2R1A, IWS1, ZFP37, RPL8, TOMM6, PDE3B, NEDD8, C10orf88, FRG1-DT, NOC2L, ASB8, SLC16A13, PGBD2,
ENSG00000256100, ENSG00000261242, MAPK1IP1L, ZNF597, PRECSIT, UPF1, RNFT2, ZKSCAN3, ENSG00000233509, DHX15, TMEM198, RNU5B-1, TOMM7, CAMKK2, TSEN54, ENSG00000233937, PDLIM5, NDUFS3, BNIP1, SLC16A3, LTO1, LCNL1, COPA, ZNF517, FBXL5,
NPAT, STAT2, RPL19, FKBP3, ITPKC, BABAM1, CIRSR, TNRC6B, PKD1P6, TRAPPC8, TSLIG2, RPF2, MIR320A, COPG1, DBP, RRAGA, EGFL7, RPL7L1, ENSG00000269107, TSNAX, ETFDH, TTC4, TSLIG1, USP28, TATDN2,
ENSG00000241456, GTF2H3, IGFL2-AS1, WDR35-DT, AL031432.3, GPATCH4, TIGD6, DIP2B, CUTA, SLC60A2-DT, MTO1, TASOR2, METTL23, SPATA33, ENTPD3-AS1, ENSG00000277602, SEH1L, COPS8-DT, RPL27A, MAP3K11, WRAP73, VMP1, NDOR1, MLYCD, SDR42E1,
ZBTB40, CDK12, ARL4A, ENSG00000269590, WFDC3, ENSG00000248925, ZC3H13, CARD8, TSNAX-DISC1, UBQLN1-AS1, ENSG00000276805, AP3B1, HSPA9, ENSG00000220871, TACSTD2, SNAPC4, UQCC1, ZNF490, FTSJ3, CEPT1, MBTD1, RNF20, RNU6-1276P, AC132872.1, NOL11,
PPM1D, TUBAP14, NCOR1, ENSG00000174840, TMLHE, TIMM23B, OARD1, GIHCG, GID4, KBTBD7, WDR74, STMN3, ZAR1L, PAF1, PAPOLA, MIR4736, ENSG00000277142, ENSG00000279691, ABHD13, ATP13A4, DMAC2, GTF3C2, CLDN14-AS1, PSMB3, ENSG00000167807,
TMCO1, GSKIP, SMG5, SPINK13, TOP3A, PFDN1, GARRE1, MTNAP1, SPRING1, CENPQ, MELK, CELF6, ZNF609, SNX16, PANK1, GABPB2, GUF1, ENSG00000256028, TMED8, MCMBP, ZNF227, NFATC3, ENSG00000272894, IDI1, NIF3L1,
IMP4, WASL, STK4, CCNDBP1, MAGOH, U2AF2, RBCK1, SIPA1L3, AC093512.1, ENSG00000279590, ENSG00000260101, ENSG00000275294, SCGN, DCAF6, MT-TP, COASY, RBM25, INO80E, DAB2, MTBP, LINC01366, RBAK, WARS1, ING4, ODR4,
FPGS, ENSG00000226644, TMEM102, MIR3646, AC006449.6, SMIM2-AS1, TBK1, ANKHD1-DT, SEC23IP, MLEC, ORC5, RNU6-1, TTLL5, ENSG00000152926, IFT80, FANCD2, CDK2AP2, CFDP1, RTEL1, ZNF551, DCP1B, PRPF4, PAM, SNORD15A, PSMC1,
PTDSS2, ERH, ENSG00000249673, NTMT1, PDF, ZNF70, PXMP2, PHB2, ENSG00000257800, TMEM234, COX7C, NEDD1, TRNT1, LENG8-AS1, CKS1B, PROSER2-AS1, ENSG00000262879, PUSL1, ENSG00000257052, CCDC47, PIDD1, FCF1, COL7A1, AC125603.3, AL353581.1,
EDEM1, WEE2-AS1, AC242426.3, NCBP2AS2, FSAF1, CTSA, AL158832.1, MIR4638, DDB2, PROSER2, AC103724.3, UCKL1, BECN1, UQCC6, AC090607.5, AL357314.1, SHARPIN, PSME3, PSMA1, ECE2, ENSG00000258620, PIGF, TCEA2, LYPD5, SMARCC1,
ZNF234, CZIB, ZSCAN5A-AS1, WWP2, PTS, TTC17, ZNF747-DT, ENSG00000267287, CPEB4, C9orf163, FAM174A, POC1A, TUT7, MT-TN, AC074032.1, SENP1, UBA5, URB1, TPRN, ENSG00000255835, SCG3, LOC124900430, PDE6D, XRCC2, SENP7,
MAU2, FRG1HP, SEC61G, ZBED6, NFS1, DHODH, TP53I13, ZNF780A, MRPL18, ZFAND2A, RGL2, SNAP23, CSNK2B, VPS25, ZNF384, MYL11, HGS, CHMP5, PSMD4, PEX39, ZDHHC6, ENSG00000272869, CENPH, ZNF598, ENSG00000271855,
UXT, ZFAS1, ENSG00000228043, VPS53, ENSG00000260274, RBM12, GTF3C5, NTHL1, VAMP7, HPS6, CLDN6, MUL1, COA5, DPY19L3-DT, MRPS18A, SP3, CCDC51, CFL1, APRT, PIBF1, LINC01426, SYVN1, FBXO45, GFOD2, CELF1,
ZNF419, NDUFS5, TNFRSF1A, RGR, ARHGAP1, POLD4, RPL34, METAP2, MAP4K3, YTHDF3, LIPH, SNRPA1-DT, TIGD4, STIM1, KATNA1, PPIL4, KRT10, USF1, AMMECR1, AC103808.3, CBFA2T3, RTL8A, IFT140, ZKSCAN5, C19orf44,
DDX21, CABIN1, ZDHHC5, ENSG00000263963, SNAP29, ENSG00000255977, ARB2A, TSNARE1, OSGEPL1, SH2D5, DYRK4, ZNF680, NUDT13, DVL3, ATF1, CCDC157, DYNLT2B, AC104984.1, SNRNP25, WSCD1, RNU1-19P, ELL2, AK6, AC005540.1, MFN1,
ANKRD33B, KLHL20, MRPL1, CAPG, RXRB, ZNF396, MDH1, PSMD7-DT, SNRPB, TAF1B, ENSG00000283549, GNAI3, BX323046.1, RECQL, ELP5, SPTAN1, ANKRD12, ENSG00000251298, ZNF222, SEC13, SRRT, MEN1, ZNF829, KDSR, RNF214,
HEPH, MIR5188, OST4, MYADM, TBPL1, PI4KA, FBXO33, AL512604.3, ZNF433-AS1, GDF15, TMEM30A-DT, YIPF7, NDUFB7, AC087388.1, ITGB1-DT, MIA3, HM13, SART3, AMIGO1, ENSG00000269580, MT-TY, REXO1, CDK5RAP3, AC007029.1, ENSG00000236021,
H3C6, OCEL1, TTI1, TBC1D10B, COP1, TMEM223, DPY19L3, LARP7, LRRC59, RMP24, PRPF40B, RPLP2, CAPN15, TRIM15, SUZ12, AP2S1, UNC50, KRT8, ENSG00000228288, NME1-NME2, AL355472.2, MYL5, ERCC6L2, LDLRAP1, ASXL1,
CCT5, ENSG00000279430, YAE1, FAM131B-AS2, FLJ38576, THAP7, RBM39, HP1BP3, STK11IP, METTL26, GTF2H1, ENSG00000230021, TMEM258, TMCC1, MED15, NBPF12, NOP16, PSME3IP1, COQ8B, BTN2A2, ZNF138, MT-TT, SETD9, ALG6, ENSG00000274922,
PLOD3, ZNF22-AS1, ZC3H15, KLHL21, NOL6, MEF2A, HIKESHI, COG3, GARS1, SLC6A6, RCC1, VMA12, CSGALNACT2-DT, SETD5, AL133551.1, BAG1, DPP3, GNA15-DT, UBE2Q2, AC245140.2, ILF2, ENSG00000260742, FBXW11, TRIM46, CIB2,
GAREM2, DNM2, CNOT10, ZNF252P-AS1, SAXO2, MED17, ZNF274, TRMT13, ZNF623, AC100835.1, TTK, SNX25, ATG4C, NT5C, SF3B1, CKS2, TSPAN6, SSB, RPS4X, ZNF589, SF3B3, SARS1, LRRC49, RPS20, RIMKLB,
AP3S1, EPS8, NIPA2, TCP1, RPL24, SUDS3, AC007834.1, PPIL3, PDCL3, YBX3, AP001267.1, RPL23A, SCAMP1, INCENP, TAX1BP1, FYTTD1, ENSG00000227775, ZNF518A, ENSG00000259066, BCAS2, TOR1B, SAMD15, CAAP1, VPS9D1, ELK4,
TMEM186, ADGRE2, ENSG00000260404, TM2D1, ZSWIM7, CFAP206, MBNL1-AS1, SLC17A2, EMC4, SIRT6, GFM2, SECISBP2, SLC39A6, RN7SL2, AC243585.2, LOC105372430, CCPG1, PPID, DTYMK, ENSG00000272662, NFKBIE, ZNF180, SLC11A2, TAF7, ZNF875,
WWTR1, PRPF19, SLC39A4, CLUHP3, ZNF496, DARS2, EID2B, ANAPC4, NCBP2, MRPL12, SPINK4, MIPEP, REX1BD, BIRC2, ENTPD2, GLUD1P3, RPL37A-DT, TMEM38A, TMCO4, AOPEP, ZNF778, PFKM, RABGGTB, PDCD2, AL035420.3,
AP001437.1, MYL12B, C11orf98, UFL1, SP1, CCM2, ITGB8, STK3, PPP1R15B, GALK2, KCNIP2, SLC35A5, ILF3, NBPF11, BRI3, DET1, P3H2, IQCH, ACSF3, ACY1, LUC7L2, CHAMP1, NR2C2AP, KCNN4, SLC30A6-DT,
GAPVD1, ANKRD34A, PLXNA3, ECD, ZNF558, BIVM, CCDC125, RGS20, RDH10-AS1, PTRHD1, ENSG00000111780, XIAP, RPL26, U2AF1L4, E2F8, MTG2, RPF1, TENT2, ENSG00000227910, IMPA1, PIM3, ACVR2A, TBC1D22A, SMG7-AS1, SUSD1,
EXOSC4, PSMD13, TSR3, P4HB, TK2, LOC105274304, CFLAR-AS1, KLHDC3, CLTC, YIPF5, RPL26L1-AS1, RPL29, AL592295.4, KRT7, TAF10, AL031665.2, NRDE2, CLTA, EHMT1, NEPRO-AS1, ACTR3, KIF20B, B3GALT6, GTPBP3, SLC25A44,
ZNF350, DCLRE1C, SAAL1, NUP214, ZNF668, CALCOCO1, BTG1, TMC7, ENSG00000267477, TRIP12, BUD13, MLX, AP001160.3, PARGP1, RHOBTB2, RABIF, ASB6, ZNRD2, ZFHX3-AS1, ADD1, OPA1, NFIX, AL133481.1, ENSG00000279613, DOCK8,
CSGALNACT2, ENSG00000186301, GDF9, RNA5SP324, DNAJC2, ELOF1, TTPAL, NKAPD1, ENSG00000232298, GCC2, TPGS1, KYAT1, RECQL4, TSNAX-DT, GINS3, ENSG00000269403, SDE2, CHERP, ZC3H7A, MIR4530, SEC24C, SUGP1, TRAPPC4, MTOR, PSMD12,
MCM7, CIB1, ENSG00000254678, CUTC, SNRNP27, DCTN6, WDFY2, NR1H2, LRRC37A5P, ENSG00000236677, RAC1, CFAP410, DHDDS, ENSG00000274605, AC133550.3, BORA, SNHG21, BCAP31, PIK3R4, GTF2A1-AS1, H3-3B, B3GALT4, FAM216A, RNU12, POLE3,
ZFP36, HSP90AA1, CHD2, ZNF283, DIS3, AL359878.1, TXLNA, ATXN7L3B, TRCR1, ENSG00000272677, ENSG00000124224, GPI, NORAD, MAP7-AS1, AC018761.2, KLHL28, UBFD1, AC009309.1, FANCL, FBXL3, PAFAH2, PEX13, NDUFS2, PEX16, SYNJ1,
RACK1, NSMCE2, ENSG00000260526, CDYL, DNAJC5, ENSG00000278050, NDUFC2-KCTD14, NCOA7, ENSG00000276991, PLD3, TOR2A, RB1, ENSG00000260213, DDX47, EIF4A2, SIRT4, ALG3, SNTB2, SMAD5, PFKFB3, PTPN1, NAGK, SLIRP-OT1, FAM8A1, HEXA-AS1,
TTC19, ENSG00000279491, PRAME-AS, RANBP1, VMA21, LINC02739, ZNF839, PPAN, TWNK, CBX6, FDPS, MRPL24, MINCR, BUD13-DT, DAD1, PIK3R2, TEDC1, NFYA, ARHGEF39, CYSRT1, RNMT, PER2, AXDND1, ARIH2, MMADHC,
NBN, ENSG00000246889, RERE, SHLD2, PHGR1, SPPL2A, AC135048.3, BCL2L12, STKLD1, PFDN6, GPR108, CUL4B, UBL7, ENSG00000281039, MINDY2-DT, GBA1LP, RPL32P3, ZER1, B9D1, ENSG00000269303, TRPC7, HSBP1, MFAP1, NDUFAF1, MMP15,
AC012615.1, NDUFB5, POLR3GL, ENSG00000278013, ZNHIT1, GCN1, UBR4, TMEM87A, MPV17, HTR1A, ENSG00000259522, S100A11, SLX9, CAP2, ZNF557, TIMM10, ENSG00000256566, CBX7, PHLDB3, TP53RK, CDC37L1, CDC45, MT-TV, PTPN18, AL392172.1,
RBBP5, LINC00240, TRAPPC2, MAX, VAV2, TTC6, AC019254.1, SPRED2, AC027307.1, UBE2L3, ZNF766, CIMIP5, ZNF213, MED14, DDX60L, MSANTD2, RAB5IF, SMNDC1, PITPNM1, LOC124904154, ENSG00000228144, ZNF155, MIR7-3HG, DNASE1, ENSG00000231747,
CCNL1, CMTR1, LIPT2-AS1, ERCC3, NAXD, ENSG00000269749, GID8, PMS2P3, AP005329.3, ENSG00000273155, TIPE1, ZSCAN22, STAT6, DDX6, SPIN3, ARID4A, WAC, ORMDL3, SLC52A2, MLF2, ENSG00000274430, ZNFX1, MBD6, CTNND1, SCYL2,
ENSG00000230910, NONO, SNRPB2, PTRH2, RHOA, WDR43, TSPAN31, RPS11, ENSG00000255508, LOC105374655, EIF2AK1, PCBP1-AS1, LSM8, SAP30BP, LOC100287290, ZNF256, ZNF79, MRPS18B, MAPK7, ZNF397, RABGAP1L, CRELD1, ENSG00000255139, AC073896.4, LOC105372165,
DDX27, ADSL, PUF60, ACTG1, TDG, KANSL3, SKIC2, DEDD, CLINT1, TSEN34, ANKHD1-EIF4EBP3, UQCRH, LINC02863, LTN1, BTBD9, AUP1, RARA, TRPT1, NR4A1, ERCC5, TRIM16, IBA57-DT, DNTTIP1, PLEKHM1P1, ANXA4,
DLGAP5, ZNF343, ARPP19, POLR3K, ARHGEF6, TRIM39, ORC3, RALGAPB, FASTKD1, MAGOH-DT, UBN2, ARHGAP11A, ENSG00000273154, PAXIP1, GTF3A, SMIM26, PPP1R16A, GAR1, ZC3H11A, LUC7L, NUP54, ACOX3, USP42, SNAP47, SPINT2,
ENSG00000280367, CEACAM21, KLHDC4, AGGF1, TRMT10C, ACTR2, CCP110, NSUN3, FOXA3, RNF167, XIST, ENSG00000225969, MOCS3, PNPLA8, ANKRD24, SDF4, ARRDC3, CDC40, TLCD1, MAP3K7, FHL2, TARS2, RORA-AS1, N4BP2, CAMTA1,
SPCS1, ARPC3, GNAI2, KLRG1, ZBED11, RSL24D1, CCDC137, SNORD42B, DNAI4, ARHGEF1, ENSG00000158169, TFIP11, PLAC8, STX16-NPEPL1, NEDD8-MDP1, ADAM9, ZC3H18, FCHO1, EMC7, AC010198.1, ENSG00000203804, ZNF112, OGT, ENSG00000215154, HMBOX1,
AC083843.2, MTHFD2, EPN1, TEFM, HSP90AB1, HNRNPUL1, ENSG00000197182, DCTN6-DT, ACLY, ZBTB37, R3HDM2-DT, RIOK3, ZSCAN29, ANKRD16, ALYREF, ENSG00000268364, ILK, RNU5E-1, EID1, DNAJC24, ESCO1, GSTZ1, AL357033.3, MIR5091, RPS21,
GNPDA1, RC3H2, ENSG00000237436, ZNF329, LETM1, ATAD2B, LPXN, RSBN1, WDPCP, AL359258.2, GON4L, ZBTB45, MYL12A, POLG2, PCGF1, RAB4B, LMNB2, SLC25A32, SERINC1, ZNF605, MIR4733, FAXDC2, UMPS, ZNF627, FZR1,
PEX26, SMG7, CCDC59, AC112220.2, GEMIN8, RSPH3, VPS13B-DT, ENSG00000225513, TPM1, HOMER1, ZNF594, CLK3, FAM50B, RRM1, TRMT2A, DGKA, PDCD10, DPY19L1, KHDC4, AC004908.2, AC008764.6, SRP54, TRIM33, SLC45A4, GPN2,
ETS2, ENSG00000268173, HNRNPA0, NDUFB9, MINDY1, HDAC4-AS1, TMEM268, ZNF224, C8orf82, SLC28A2-AS1, HNRNPF, RFC4, COX8A, EFCAB6-DT, ZNF655, MKNK1, DNAH2, AC126763.1, ENSG00000223624, KLF11, ACVR1B, RFC1, MFAP3, ING1, IER2,
AP2A2, MRPL38, PPIP5K2, ADNP, ERI2, SLC50A1, CHUK, UBE3C, EVI2B, SCARNA13, UBXN11, DNAAF4, CEP97, LYPLA2, ZNF398, PTPRE, XRN2, UBE3B, MT-RNR2, TOLLIP, FLOT2, PIK3AP1, CLHC1, RPAIN, ARHGEF18,
LINC02583, AL158835.2, TRAFD1, ZNF319, RMDN1, PANX1, DIDO1, MARK2, ANXA2R, PLEKHG2, GNPTG, ENSG00000247324, EHD4, SYS1, HNRNPH2, AP3S2, THUMPD3-AS1, ANKRA2, UBR7, MIR4515, ENSG00000280277, ATP5F1A, HEATR1, EFTUD2, TMEM184C,
CAPZA1, LOC105370103, ZNF165, PRKACB, RAMAC, TCOF1, TMEM11, KDM5C, KNL1, GOLGA5, AC073842.1, IPPK, BAG4, TMBIM4, SMU1, XPNPEP3, THAP5, CSNK1A1, RFXANK, ZNF408, ZSCAN12, CPSF6, MKRN1, TMEM248, ENSG00000197099,
AC068724.1, SNX15, MRFAP1, MTA2, PLS3, MRPL17, SH3BP1, ENSG00000221990, RMP64, SETX, LTBR, EIF3F, PSMA5, NSA2, PDCD6IP, TACC1, TMEM79, RBAK-RBAKDN, ANKRD37, TFAP2A, ENSG00000258325, SYNGR1, CXXC1, STING1, GTSE1,
TPR, CTDP1, SRSF9, ADRM1, JRK, RPL27, PICK1, ZBED5, RPS18, ABHD14B, NQO1, RWDD2A, TSTD3, DTD1, RPL23AP82, PRCC, ENSG00000227706, APEH, PDZD11, Telomerase-vert, SRSF4, SLC44A1, EME2, WDR81, LINC00898,
SPOPL, RNU6-218P, MYL6B-AS1, PPHLN1, POLG-DT, DPM3, AC010654.1, ENSG00000203414, GALE, EPM2AIP1, XAB2, DNAJC14, ENSG00000232104, DMAC2L, SUMO3, CYB561A3, ODAD1, PRPF18, BCAN-AS2, UBXN2B, ZSCAN16, ZNF865, PSMC3IP, SEPTIN9, COL4A2,
KLHL24, ZNF263, FAAP24, RNF115, UBAC1, ENSG00000255234, CTR9, RPL10, AC010761.2, B3GALT9, PARAIL, ENSG00000227245, TMEM127, IL5RA, TANGO2, NDUFS1, RPL18, TSSC4, ENSG00000279565, FBXL18, HMBS, CROCCP2, KCTD20, JAGN1, RHBDD2,
SNRPA, ENSG00000231304, BFAR, TNFSF9, MAPK8IP3, MCM5, PTPN23-DT, BCAP29, MAGEB2, GTF3C3, FBXL9P, HOXA5, COX10-DT, SLC16A5, SYP, RNU6-169P, MRPL13, ENSG00000258957, ENSG00000269307, RN7SL521P, POLR3C, SH3YL1, STRADA, TPH2, TMEM126A,
TSTD2, LRRIQ3, ADGRG3, HMGN4, FAM168A, TAF2, WIZ, PLEKHM1, ATXN7L3-AS1, ABCG1, GOLGA7, ZNF568, AKAP10, C1orf122, ADGRE3, MIR6853, FUBP3, DOCK4, NSUN5, AC010336.1, INTS11, RNF181, FRAT1, EXD1, ZNF500,
KLHDC2, CNIH3, RWDD2B, RPS26, ENSG00000268107, DNAJC25-GNG10, AGRN, TAF1C, EIF3D, NUP160, CPSF7, RACGAP1, STK36, ZNF252P, CTU1, MBD5, MRPL15, MED10, RAD18, XRCC5, TMEM14A, TYW1B, OXNAD1, ENSG00000248503, SYF2,
DNTTIP2, BLOC1S5, ENSG00000203761, ADAM17, NFKBIB, C12orf76, TMEM39A, NAMPT, C4orf46, IFI16, KPNB1-DT, UBAP2L, TRIP10, RDH13, GORAB-AS1, KBTBD2, CCDC24, LOC101929408, HELQ, PLA2G4E-AS1, TRAPPC12, ENSG00000223635, POLR2H, SRP14-DT, ARHGAP25,
MRGBP, EXOC3, ZGPAT, CHORDC1, B3GALNT2, CSTF1, FBXO5, AC134682.1, C2orf92, ENSG00000268133, MIR4664, MIF4GD-DT, RPS6KC1, MED8, SELENOH, FBXO8, TFB2M, RBM22, AQR, AL160291.1, COPB2, PRH1, ZNF785, TRAF4, KLK2,
UBTD2, C17orf58, SDHAF2, VTA1, LINC01635, CCDC90B, EMC8, ABCC10, NIPBL, AL365436.2, SNRPD2, ISYNA1, DDX19A-DT, HEXA, LARP4B, ENSG00000274086, NRP1, MAD2L1BP, EXOC1, CTTNBP2NL, ENSG00000260729, ATP2C1, TRIM29, UHMK1, ATIC,
BCKDHA, COPS2, SYNJ2, LTV1, BOD1L1, PNKP, JKAMP, VIPAS39, TMEM105, EEF1A1, A1BG-AS1, RPL36AL, SEPTIN7, BACC1, SHANK2, SLC15A4, AC134349.1, ENSG00000273189, TFCP2, AC001226.1, LYRM7, HCG18, UBL4A, BMP2K-DT, COQ3,
ENSG00000280187, CES2, FAM81A, RPL13A, TIMM21, CKMT2-AS1, SLC33A1, ITGB1BP1, ENSG00000249599, PSRC1, ZNF700, EDEM3, IKBKB, SBK1, YPEL3, ZNF736, ENSG00000116957, IDH3A, TASP1, ZSCAN9, ETV6, CIDECP1, ANKRD20A18P, BANP, NOL10,
SPTLC2, MFF, RNF216, PGBD4, SMC4, ARL6IP1, ENSG00000272277, MRPL28, MED19, ZNF436-AS1, SNORA13, RNF139, SSU72, CYSTM1, HES6, MED18, PARK7, CEP57, NOSIP, SCG2, TMEM230, C5orf63, ULK4, MED11, PYM1,
PUS10, SLC30A6, VPS28, SREBF1, NOC2LP1, AL627171.1, USP1, RETREG1, REXO5, FRRS1, TTLL12, ZNF821, FAM111A, COQ8A, AHSA2P, C9orf78, MKRN3, COPS7B, ENSG00000273331, STYXL1, BCL10, ARMH1, ENSG00000188223, ENSG00000244879, AL139035.1,
HMOX2, RPL26L1, HSF1, POP5, ENSG00000220804, GOLGA3, SDSL, RPS15, P2RX4, GTSE1-DT, EXOC5, NRDC, EBLN3P, MAP2K7, LRRC27, MYL6, SOX6, C17orf100, RAB7A, NF1, RNASEH1-DT, COX4I1, COX7A2, SDCBP2-AS1, NPHP3-ACAD11,
BRME1, ENSG00000279029, RIPK2, EPN3, TMEM62, AL034428.1, CRNKL1, UTP14A, ZBTB9, ENSG00000166848, USP40, AL392046.1, TOR1AIP1, SNHG3, MRPL47, TEP1, ATP7A, UBC, HMGXB3, CYRIB, NSUN4, LY6S-AS1, HTRA2, TMED5, RNA5SP155,
AAK1, RNF5, HSPA4, ENSG00000277502, ZNF133, MTHFD2L, SLC49A4, TPD52L2, ARPC4-TTLL3, LMAN1L, TUBGCP2, AC106028.2, TACC3, TARDBP, NKAIN4, ENSG00000223508, KIF9, HEXIM1, MTRF1L, CABP1, WDCP, RPL12, PET100, NRSN2-AS1, C3AR1,
GOSR2, SNORD3J, POP7, MRPS23, CLPB, CSTF2T, ABCB8, SPICE1, CRIP2, MED7, SNAP25-AS1, C2orf68, ENSG00000257327, MYL12-AS1, PLPBP, LMF2, ST20, TMED7-TICAM2, COX15, ENSG00000280161, BARHL1, WASF1, PKP2, GDI2, MTND4P24,
ANKRD31, RPL3, ENSG00000261832, SRSF2, CALB1, CCDC77, ZNF213-AS1, SNORD95, GRAMD4, BZW1, C1QTNF6, RBM45, LRP10, CYTH2, U2SURP, PXN, ARCN1, GCFC2, LINC00964, TBX6, MIR4512, ENY2, NFKBIL1, GOLPH3, HNRNPU,
TOP3B, ENSG00000254929, MRPS22, UBXN2A, SPG11, WDR26, ERCC1, H1-4, AP5M1, VCL, DHPS, TULP4, RPL15, ENSG00000251003, GALC, C11orf24, CMC1, PRKAB2, UTP18, SQOR, BIN1, INTS9, CNBD2, TIMMDC1, LARP4B-DT,
SLC29A2, PNPLA7, CC2D1A, PSD4, VPS26C, PCNX3, AC010327.5, GORAB, SHC4, CXADR, SCFD2, AIM2, CEP128, SLC39A9, KRR1, LINC01629, ENSG00000223478, ACAD11, NUTM1, TM9SF4, MINDY3, OR51A6P, CHMP2A, ZRANB2, AC139530.1,
CYBA, SNX10, ZNF460-AS1, PPP5D1P, MRPL40, FRG1, PEX5, AP001062.2, AGPAT1, TMA16, PLAGL1, CCDC28A, SNORA14B, CFL1P1, ENSG00000272647, ENSG00000258924, PPIB, FMR1, LACTB2, GSPT2, ACTR3C, CYB5R4, EME1, ARHGAP4, BBS4,
AC112721.2, ANKMY1, RNU11, COX6A1, MOSPD3, ENSG00000257489, TRIM13, ATP6V1D, MTX2, RPL6, APH1A, TRIM27, ZFAND1, PSMA6, RBM48, RFX1, TXNDC12, ENSG00000267699, PRR4, DUSP2, KXD1, LINC01132, MADD, MRPL43, UBTF,
CHPF2, SSR3, GGT7, ZCCHC9, RYK, ZNF101, GRPEL2, ENSG00000239995, KBTBD6, EIF3L, LOC101927702, DENND4C, AFF4-DT, ACAP3, LINC02139, COPB2-DT, DECR1, DARS1-AS1, SLIRP, ZNF528-AS1, ZNF585B, OXA1L, H4C5, UBP1, DMWD,
NASP, RIBC1, GIRGL, WDR45, CPNE1, CST3, PRPF3, CCDC174, RPS3, GRSF1, FOXO3, PLAA, CEP104, OSGIN2, GSTCD, GLMP, ENSG00000243024, DDX55, RPL22L1, TIMM8B, ELP2, RPS27, AATF, PPP1R9B, GPBP1L1,
CLN3, LOC105377134, SNX13, ZSWIM6, SH2B1, PRKAG1, CSTF3-DT, DYNLT2, ATF7IP2, LLGL1, JPX, CPAP, KRT18, ENSG00000262304, PHTF2, HSPE1, RPL41, PIGB, EXOSC9, RHOQ, MCM9, LASP1, MOAP1, NPEPPS, SLC30A5,
SH3BP5L, ENSG00000271361, AL358933.1, ENSG00000267518, STOML2, ZNF544, DMTF1-AS1, AZI2, HIGD2B, SET, MRPL30, PGK1, DNAAF19, RNU5E-6P, NFATC2IP, ZNF284, RAB2B, NBPF1, PPEF1, SPG21, DORIP1, ZNF580, DBR1, ARL6, CTNNBIP1,
DDX49, PRPF38A, ARHGEF37, NPM3, RPS6KB2, MORC3, SNORA21, USP8, TCEA1, ADGRL1-AS1, ENSG00000229388, MANF, ERP29, UBE2Q1, DDX11-AS1, DPP8, TMEM138, GPATCH2L, LMBRD2, COA1, PRKCSH, ENSG00000279114, CDK9, WDR82, UBXN8,
RAB11FIP1, TTF1, MPPE1, ATP6V0A1, STK40, ZFYVE16, VMA22, PAPSS1, CCDC142, TM4SF19, TPRG1L, PEX1, CPLANE2, RAB8A, AC091271.1, ENSG00000202344, JUN, KIF22, SCAND3-AS1, KIF18A, NCAPD2, LOC124904686, ENSG00000256594, GPX1, C6orf47,
LCDR, TRIM35, TBC1D16, CDC37, ENSG00000260565, ZSCAN21, NR1H3, AC016257.1, MLH1, LOC124907725, ENSG00000215146, LENG8, SERINC4, KRABD4, ENSG00000270024, MTCH1, FEN1, SOD2, EIF2S2, RPRD1B, AP4M1, ENSG00000276784, EGR3, RGL1, HLF,
C11orf91, QARS1, GART, ZW10, CCT6B, KIF2C, SP110, SYS1-DBNDD2, ASIC4, CCDC14, IL1RAP, ZNF26, AL138831.1, YPEL3-DT, ENSG00000235354, MYO1E, CCDC71, INTS1, ZNF24, HSP90B1, STRIP1, ISLR2, TMEM203, XKR9, RNA5SP283,
SSH1, PGAP6, TXNDC15, SLC38A10, C1D, ZNF410, TMEM68, SLC25A5, IGF1R, AC012564.1, CEP164, RSL1D1, LIPT1, ISY1, ENSG00000279840, SH2D6, GPAA1, TOR1AIP2, ENSG00000256632, U47924.2, WWP1, FGGY, PHOSPHO2, ENSG00000245552, CNTROB,
R3HDM2, ENSG00000272525, DCUN1D3, E2F4, BRIX1, TIMM10B, POLDIP3, LIG4, LIFR, SLC9A8, GALT, ALDOA, YKT6, CLPP, ETFRF1, MPZL3, TSN, HEATR6, B3GAT3, CLASP1, MARCHF2, DNAI1, SAMSN1-AS1, TFIP11-DT, CHFR,
MIS12, NEK11, LINC01970, CYB561, THAP7-AS1, VRTN, LARP1, RAB14, ENSG00000263020, VTI1A, NME1, PIGV, CDC50A, ZNF587B, ENSG00000260735, PPP2CB, ANKRD42-DT, CDKN2C, SCYL3, QNG1, CD22, ENSG00000269145, LINC00886, ENSG00000196605, ACADM,
TM2D2, LAMTOR4, PIH1D2, FADS1, GMEB1, MTHFR, BTBD1, SF1, CUL4A, CDK20, ARMH4, LOC102724159, ACIN1, GPS2, ZNF217, EEA1, UBXN1, CIPC, RPL23AP5, ENSG00000262633, IST1, NSD2, NAA20, HDAC4, IKZF2,
EP300, PIGBOS1, DRC9, ST7L, UTP3, ABITRAM, WASL-DT, CSAD, CDK13, ENSG00000256073, LINC-PINT, WDR25, TOR4A, METTL14, NGDN, DHRS7B, MAPDA, DNAAF5, RNF113A, AFG3L2, MAN2B2, PLGRKT, ZNF701, NDUFV3, PYGO2,
STK4-DT, RBM12B, ENSG00000283515, CAP1P2, FAM174A-DT, AC005256.1, VAC14, HUWE1, DYRK1B, OPA3, POLR2F, CCZ1B, SNF8, NME7, TRAPPC2B, PLXNA2, LOC102723324, CHEK1, UBALD1, GRWD1, DBNDD2, XPC, SYAP1, HSPBP1, ASPSCR1,
OSTF1, KIFC1, TAGAP-AS1, SFI1, HROB, FAM174C, TIGD2, LRSAM1, L3MBTL1, BMS1P4, ABCF1, NABP2, TNPO3, ZNF606, SLX4IP, PRRG2, ATP5PF, ZNF606-AS1, MFF-DT, MAP2K3, ZNF215, SND1, MUS81, PSMB10, MAGED1,
RNF130, ST13, ESRRA, AL731566.3, CXorf38, COMMD3, ATP11A, ENSG00000169084, FANCM, SFSWAP, RPL36A-HNRNPH2, PTRH1, C16orf46, STPG2, PHF20L1, CLPTM1, AC007881.3, WDR27, PRR3, RPL38, UBOX5, SRSF7, BANCR, UBE2D3, ATAT1,
SLC25A20, ENSG00000272273, INPP5A, DEPDC4, RNF216P1, ATMIN, C1GALT1C1L, ENSG00000281010, POGZ, APOO, NDUFC1, AC024267.6, RNPEPL1, ANAPC15, ENSG00000197912, ANKAR, WDR5B, ENSG00000274259, DLST, AL133467.2, PURB, EGR2, NQO1-DT, AC012313.9, NDUFA2,
ENSG00000235945, RPL35A, PHF21A, DEPDC1B, CCDC30, RPL30, ENSG00000264772, ANKRD20A11P, CCDC171, UBE2T, MAML1, JSRP1, GTF3C2-AS2, H2AX, ENSG00000229947, YME1L1, KLHL12, LRWD1, SFR1, PARN, THEM6, EFHC1, ENSG00000267188, GUSBP2, PTK2
